Organism: Bos taurus
Source: Gene Ontology annotations
Aspect: biological process
Evidence codes: ISS sequence or structural similarity

Genes annotated directly (1):
- FLCN (folliculin): involved in, ISS

Further genes annotated to more specific terms (3):
HES1, NOTCH1, NUDT21

GO term: regulation of pro-B cell differentiation
Any process that modulates the frequency, rate or extent of pro-B cell differentiation.
Identifier: GO:2000973
Synonyms: regulation of pro-B lymphocyte differentiation
Parent terms: is a regulation of lymphoid progenitor cell differentiation
Regulates: regulates pro-B cell differentiation
Child terms with annotated genes: negative regulation of pro-B cell differentiation (2); positive regulation of pro-B cell differentiation (1)
